response to hyperoxia
Mus musculus, Gene Ontology annotations

Any process that results in a change in state or activity of a cell or an organism (in terms of movement, secretion, enzyme production, gene expression, etc.) as a result of a stimulus indicating increased oxygen tension.

Identifier: GO:0055093
Synonyms: response to hyperoxic stress; response to increased oxygen tension
Parent terms: is a response to stress; is a response to increased oxygen levels
Child terms with annotated genes: cellular response to hyperoxia (5)
Aspect: biological process
Evidence codes: IEA electronic annotation; IMP mutant phenotype; ISO sequence orthology

Genes annotated directly (2):
- Mapt (microtubule-associated protein tau): involved in, ISO
- Sod2 (superoxide dismutase 2, mitochondrial): acts upstream of or within, IMP PMID:11796207

Genes annotated directly: involved in, IEA (13):
- Bnip3 (BCL2/adenovirus E1B interacting protein 3)
- Cat (catalase)
- Col1a1 (collagen, type I, alpha 1)
- Cyp1a1 (cytochrome P450, family 1, subfamily a, polypeptide 1)
- Epo (erythropoietin)
- Hdac1 (histone deacetylase 1)
- Kcna5 (potassium voltage-gated channel, shaker-related subfamily, member 5)
- Mmp2 (matrix metallopeptidase 2)
- mt-Atp6 (ATP synthase 6, mitochondrial)
- mt-Cytb (cytochrome b, mitochondrial)
- Napa (N-ethylmaleimide sensitive fusion protein attachment protein alpha)
- Polb (polymerase (DNA directed), beta)
- Slc7a5 (solute carrier family 7 (cationic amino acid transporter, y+ system), member 5)

Further genes annotated to more specific terms (5):
Nox1, Cav1, Fas, Atg7, Foxo1
